Prostatic Adenoma
Homo sapiens, Harmonizome dataset DisGeNET Gene-Disease Associations

Link: https://www.disgenet.org/browser/0/1/0/C0520477
Set type: disease
Association: gene-disease associations curated from genetic association studies
Measurement: genetic association by data aggregation from genome-wide association and other genetic association studies

Genes (8):
FGF7, GDF15, KLK3, PRL, RMC1, SRD5A2, TP53, VEGFA
